bisphenol A
Homo sapiens, Harmonizome dataset CTD Gene-Chemical Interactions

A bisphenol that is 4,4'-methanediyldiphenol in which the methylene hydrogens are replaced by two methyl groups. (Chemical Entities of Biological Interest Ontology, CHEBI_33216)

Link: http://ctdbase.org/detail.go?type=chem&acc=C006780
Set type: chemical
Association: gene-chemical associations by manual literature curation
Measurement: association by literature curation

Genes (482):
ABCA12 ABCC2 ABCC3 ABCG2 ACLY ACP3 ACVR2A ADARB1 ADIPOQ ADIPOR2 AFF4 AHR AIF1 AKT1 ALB ALPL AMH ANKDD1A ANKRD13C-DT ANKRD28 APAF1 APOA1 AR ARHGAP11A ARHGAP45
ATF6 ATP2A2 ATP9A BAD BAG2 BAK1 BAX BBOX1 BCL2 BCL2L1 BCL2L11 BCL2L2 BCL6 BCO1 BDNF BID BIRC5 BOK BOLA3 BRCA1 BTN3A2 C3 CA2 CACNA1E CACNB3
CAD CAMK2A CAPN1 CASP10 CASP3 CASP6 CASP7 CASP8 CASP9 CASQ2 CAT CCDC80 CCL2 CCL3 CCN2 CCNA1 CCNA2 CCND1 CCND3 CCNF CD99L2 CDCA8 CDH1 CDH2 CDK2
CDK4 CDKN1A CDKN1B CDKN2A CFAP53 CGB3 CHEK2 CHRNA3 CHRNA4 CHRNB2 CHRNB4 CLU CP CRADD CREB1 CREBBP CRH CRTC1 CSN2 CTTN CXCL12 CXCR4 CYP11A1 CYP17A1 CYP19A1
CYP1A1 CYP1A2 CYP1B1 CYP2C19 CYP2C8 CYP2C9 CYP2D6 CYP2E1 CYP3A4 CYP3A5 DCN DDIT3 DDX52 DFFA DFFB DGAT2 DHRS3 DLG4 DLGAP1 DNAJC16 DNMT3A DNMT3B DPP3 DRD1 DRD2
DRD3 DSC3 DSG2 DST DUSP1 DUSP16 E2F1 E2F3 EBF1 EDA EEF1AKMT3 EEF2KMT EFHC1 EGR1 EIF4EBP1 ELL2 ENDOG EP300 EPHX1 ERBB2 ERBB3 ESR1 ESR2 ESRRA ESRRG
EZH2 F11R FABP4 FADD FADS3 FARP1 FAS FASLG FASN FBXO9 FGFR1OP2 FHL1 FOS FOXP1 FSHB G6PC1 GAB2 GADD45A GALNT15 GBP2 GCK GCN1 GDA GFAP GH1
GJA1 GJA3 GLCCI1 GNPTAB GNRH1 GPC4 GPER1 GPS1 GRAMD2A GRIA1 GRIN1 GRIN2A GRIN2B GRK3 GSR GSTA1 H19 H2AX HDAC2 HIF1A HMOX1 HOXA10 HSD11B1 HSD11B2 HSD17B3
HSP90AA1 HSP90B1 HSPA1A HSPA5 HSPA8 HSPB1 IFNG IFNGR1 IGF1 IGF1R IGF2R IGFBP1 IL10 IL13RA1 IL18R1 IL1A IL1B IL2 IL4 IL6 IMPA1 INS INSR IRS1 IRS2
ITGA4 ITGB1 ITGB2 ITSN2 JAK1 JAK2 JUN KAT5 KCNAB2 KISS1 KISS1R KLF9 KLHDC8B KLHL13 KLK3 KLRK1 KMT2A KRAS LEP LEPR LETMD1 LHB LHCGR LHX8 LIF
LONRF1 LRCH3 LYPLAL1 MALL MAP2K5 MAPK1 MAPK3 MAPK8 MAPK9 MAPT MARK1 MAT1A MAT2A MBP MCEE MCL1 MCUR1 MECP2 MED1 METTL9 MGST1 MKI67 MLXIPL MMP1 MMP2
MMP9 MRPL39 MSX2 NANOG NAT2 NCOA1 NCOA2 NCOA3 NCOR1 NCOR2 NDN NFATC3 NFE2L2 NFKB1 NGF NIPA1 NKX2-1 NOS1 NOS3 NPHS1 NPHS2 NPL NR1I2 NR1I3 NR3C1
NR4A1 NT5E NUDT2 NUP98 NXN OCLN ODF1 OGA OGFRL1 OSBPL6 P4HB PARD3 PARD6G PARK7 PAX8 PCDHB14 PCNA PDE4D PDGFRA PDGFRB PDZK1IP1 PEG3 PEX11A PGR PIK3R1
PIR PKIA PLEKHA6 PLN POR POU5F1 PPARA PPARG PPIL6 PPME1 PPP1R9B PRKAG2 PRKCA PRKCD PRKCH PRKCI PRKCZ PRKDC PRL PRP4K PTEN PTMA PURA RAB13 RAB4A
RAC1 RB1 RBBP8 RBMS3 RELA RERE RETN RHOA RHOQ RHOU RIOK3 RNF128 RNF135 RNPC3 RORC RPL27A RPL37 RPS6 RUFY1 RXRA RXRB RXRG S100A4 S100G SCN5A
SENP6 SERPINA7 SET SFRP1 SFXN1 SGO2 SGSH SH3BP2 SHBG SHC4 SKIL SLC25A28 SLC2A2 SLC2A4 SLC2A8 SLC6A3 SLC7A8 SLC8A1 SMAD1 SMAD3 SMYD3 SOD2 SORL1 SOX2 SRC
SRD5A1 SRD5A2 SREBF1 SREBF2 SRSF11 SSR2 SSTR2 STAR STAT3 STAT5B STK16 SULT1A1 SULT1E1 SYN1 SYNCRIP SYNE1 SYP TACC3 TAFA1 TAFA2 TARS3 TBC1D8B TF TFF1 TGFB1
TH THBS1 THRA THRB TIAM1 TIMP2 TJP1 TLR3 TMEM37 TMEM47 TMEM67 TMEM80 TMEM91 TMLHE TNC TNF TNFRSF10C TNFRSF10D TNFSF11 TNP1 TOMM20 TOP1MT TOX TP53 TPCN2
TPH2 TPPP TRIM69 TRPV5 TRPV6 TSHB TSHR TSLP TTC7B TTR TUBA1C TWIST1 UACA UBE2Q1 UBE2Z UGT1A6 UGT1A7 UGT2B15 VAT1 VEGFA VPS41 WEE1 WLS WWOX XRCC5
ZBTB10 ZBTB20 ZC3H11A ZHX2 ZNF197 ZNF219 ZNF488
